Organism: Caenorhabditis elegans
Source: Gene Ontology annotations
Aspect: molecular function
Evidence codes: IEA electronic annotation

Genes annotated directly (3):
- sulp-3 (Sulfate permease family protein 3): enables, IEA
- sulp-5 (STAS domain-containing protein): enables, IEA
- sulp-7 (SLC26A/SulP transporter domain-containing protein;STAS domain-containing protein): enables, IEA

GO term: secondary active sulfate transmembrane transporter activity
Enables the secondary active transfer of sulfate from one side of a membrane to the other. Secondary active transport is the transfer of a solute across a membrane, up its concentration gradient. The transporter binds the solute and undergoes a series of conformational changes. Transport works equally well in either direction and is driven by a chemiosmotic source of energy. Secondary active transporters include symporters and antiporters.
Identifier: GO:0008271
Synonyms: secondary active sulphate transmembrane transporter activity; sulphate porter activity
Parent terms: is a sulfate transmembrane transporter activity; is a secondary active transmembrane transporter activity
